Organism: Homo sapiens
Source: miEAA, GO Annotations indirect mature

microRNAs (82):
- hsa-miR-582-5p
- hsa-miR-7-1-3p
- hsa-miR-4472
- hsa-miR-607
- hsa-miR-625-5p
- hsa-miR-5011-5p
- hsa-miR-4433a-3p
- hsa-miR-5196-5p
- hsa-miR-134-3p
- hsa-miR-4648
- hsa-miR-6758-3p
- hsa-miR-4779
- hsa-miR-642a-5p
- hsa-miR-4446-5p
- hsa-miR-6825-5p
- hsa-miR-6870-5p
- hsa-miR-7111-5p
- hsa-miR-3185
- hsa-miR-4510
- hsa-miR-4318
- hsa-miR-1321
- hsa-miR-339-5p
- hsa-miR-6127
- hsa-miR-7-2-3p
- hsa-miR-1296-3p
- hsa-miR-6780b-5p
- hsa-miR-4725-3p
- hsa-miR-5688
- hsa-miR-4769-5p
- hsa-miR-1233-5p
- hsa-miR-6129
- hsa-miR-4447
- hsa-miR-4739
- hsa-miR-6748-3p
- hsa-miR-6133
- hsa-miR-122-5p
- hsa-miR-3671
- hsa-miR-6892-3p
- hsa-miR-205-5p
- hsa-miR-495-3p
- hsa-miR-4481
- hsa-miR-5010-5p
- hsa-miR-665
- hsa-miR-6783-5p
- hsa-miR-216a-5p
- hsa-miR-4271
- hsa-miR-3925-3p
- hsa-miR-4747-5p
- hsa-miR-6716-5p
- hsa-miR-4665-5p
- hsa-miR-302c-5p
- hsa-miR-6873-5p
- hsa-miR-10a-3p
- hsa-miR-6778-5p
- hsa-miR-4654
- hsa-miR-6130
- hsa-miR-766-3p
- hsa-miR-4511
- hsa-miR-765
- hsa-miR-4533
- hsa-miR-4745-5p
- hsa-miR-335-5p
- hsa-miR-552-5p
- hsa-miR-4525
- hsa-miR-190a-3p
- hsa-miR-4723-5p
- hsa-miR-3679-3p
- hsa-miR-4756-5p
- hsa-miR-656-3p
- hsa-miR-7106-5p
- hsa-miR-2276-5p
- hsa-miR-1275
- hsa-miR-582-3p
- hsa-miR-5584-3p
- hsa-miR-205-3p
- hsa-miR-4433b-3p
- hsa-miR-5698
- hsa-miR-4428
- hsa-miR-6758-5p
- hsa-miR-5580-3p
- hsa-miR-186-3p
- hsa-miR-1277-5p

microRNA set: regulation of neuroblast proliferation (GO:1902692)
